Organism: Homo sapiens
Source: Probes & Drugs

Targets (19):
- ABL2 (ABL proto-oncogene 2, non-receptor tyrosine kinase): inhibitor; biochemical pActivity 6.41
- ATM (ATM serine/threonine kinase): inhibitor; biochemical pActivity 7.09
- BUB1 (BUB1 mitotic checkpoint serine/threonine kinase): inhibitor; biochemical pActivity 5.72
- CIT (citron rho-interacting serine/threonine kinase): inhibitor; biochemical pActivity 6.17
- CLK1 (CDC like kinase 1): inhibitor; biochemical pActivity 6.09
- CSNK1A1 (casein kinase 1 alpha 1): inhibitor; biochemical pActivity 6.86
- CSNK1D (casein kinase 1 delta): inhibitor; biochemical pActivity 7.95
- CSNK1E (casein kinase 1 epsilon): inhibitor; biochemical pActivity 7.38
- DDR1 (discoidin domain receptor tyrosine kinase 1): inhibitor; biochemical pActivity 6.46
- DDR2 (discoidin domain receptor tyrosine kinase 2): inhibitor; biochemical pActivity 6.2
- EPHA5 (EPH receptor A5): inhibitor; biochemical pActivity 6.33
- MAPK10 (mitogen-activated protein kinase 10): inhibitor; biochemical pActivity 6.01
- MAPK11 (mitogen-activated protein kinase 11): inhibitor; biochemical pActivity 5.97
- MAPK14 (mitogen-activated protein kinase 14): inhibitor; biochemical pActivity 7.52
- MAPK9 (mitogen-activated protein kinase 9): inhibitor; biochemical pActivity 6.34
- MAPKAPK2 (MAPK activated protein kinase 2): inhibitor; biochemical pActivity 7.31
- MTOR (mechanistic target of rapamycin kinase): inhibitor; biochemical pActivity 6.53
- NLK (nemo like kinase): inhibitor; biochemical pActivity 7.72
- RIPK2 (receptor interacting serine/threonine kinase 2): inhibitor; biochemical pActivity 6.36

Compound: SB-222903
